Organism: Candida parapsilosis CDC317
Source: Gene Ontology annotations
Aspect: biological process
Evidence codes: IEA electronic annotation

Genes annotated directly (1):
- CPAR2_210230 (uncharacterized protein): acts upstream of or within, IEA

Further genes annotated to more specific terms (13):
- CCS1 (copper chaperone)
- CPAR2_101310 (uncharacterized protein)
- CPAR2_207780 (catalase)
- CPAR2_212100 (Zn(2+) transporter)
- CPAR2_404840 (peroxiredoxin)
- CPAR2_406420 (fluoride transporter)
- CPAR2_603150 (glutathione peroxidase)
- GSH2 (glutathione synthase)
- PRX1 (thioredoxin peroxidase)
- SOD2 (superoxide dismutase)
- TRR1 (thioredoxin-disulfide reductase)
- YCF1 (ATP-binding cassette glutathione S-conjugate transporter)
- YHB1 (Yhb1p)

GO term: cellular detoxification
Any process carried out at the cellular level that reduces or removes the toxicity of a toxic substance. These may include transport of the toxic substance away from sensitive areas and to compartments or complexes whose purpose is sequestration of the toxic substance.
Identifier: GO:1990748
Parent terms: is a cellular process; is a detoxification; part of cellular response to toxic substance
Child terms with annotated genes: cellular detoxification of nitrogen compound (2); cellular oxidant detoxification (7); cellular detoxification of fluoride (1); cellular detoxification of metal ion (3)
